Hypertension
Homo sapiens, Harmonizome dataset dbGAP Gene-Trait Associations

Persistently high systemic arterial BLOOD PRESSURE. Based on multiple readings (BLOOD PRESSURE DETERMINATION), hypertension is currently defined as when SYSTOLIC PRESSURE is consistently greater than 140 mm Hg or when DIASTOLIC PRESSURE is consistently 90 mm Hg or more. (Experimental Factor Ontology, EFO_0000537)

Set type: trait
Association: gene-trait associations curated from genetic association studies
Measurement: genetic association by data aggregation from genome-wide association and other genetic association studies

Genes (64):
- ATP2B1 (ATPase plasma membrane Ca2+ transporting 1)
- UMOD (uromodulin)
- ARHGAP42 (Rho GTPase activating protein 42)
- BAG6 (BAG cochaperone 6)
- HFE (homeostatic iron regulator)
- PLCE1 (phospholipase C epsilon 1)
- LRRC7 (leucine rich repeat containing 7)
- CACNB2 (calcium voltage-gated channel auxiliary subunit beta 2)
- MOV10 (Mov10 RNA helicase)
- GSTCD (glutathione S-transferase C-terminal domain containing)
- SLC39A8 (solute carrier family 39 member 8)
- FES (FES proto-oncogene, tyrosine kinase)
- ASPG (asparaginase)
- CUBN (cubilin)
- CD36 (CD36 molecule (CD36 blood group))
- ARHGEF38 (Rho guanine nucleotide exchange factor 38)
- MSRA (methionine sulfoxide reductase A)
- KDM4A (lysine demethylase 4A)
- ITGB3 (integrin subunit beta 3)
- CHD2 (chromodomain helicase DNA binding protein 2)
- MYO1D (myosin ID)
- BMPR1B (bone morphogenetic protein receptor type 1B)
- PRKCE (protein kinase C epsilon)
- UBQLN1 (ubiquilin 1)
- WDR4 (WDR4 tRNA N7-guanosine methyltransferase non-catalytic subunit)
- UCN3 (urocortin 3)
- PVT1 (Pvt1 oncogene)
- IDNK (IDNK gluconokinase)
- RHOBTB2 (Rho related BTB domain containing 2)
- INTS12 (integrator complex subunit 12)
- MIR1-1HG (MIR1-1 host gene)
- ETV6 (ETS variant transcription factor 6)
- TNFSF9 (TNF superfamily member 9)
- LHFPL3 (LHFPL tetraspan subfamily member 3)
- MYT1L (myelin transcription factor 1 like)
- MALRD1 (MAM and LDL receptor class A domain containing 1)
- AOAH (acyloxyacyl hydrolase)
- SGCD (sarcoglycan delta)
- TRIM58 (tripartite motif containing 58)
- NRXN3 (neurexin 3)
- SP4 (Sp4 transcription factor)
- ANKRD55 (ankyrin repeat domain 55)
- MED12L (mediator complex subunit 12L)
- DNAH8 (dynein axonemal heavy chain 8)
- RAP1GAP2 (RAP1 GTPase activating protein 2)
- EEF1A1 (eukaryotic translation elongation factor 1 alpha 1)
- LPP (LIM domain containing preferred translocation partner in lipoma)
- CR2 (complement C3d receptor 2)
- MARCHF10 (membrane associated ring-CH-type finger 10)
- SYK (spleen associated tyrosine kinase)
- PPP2R2A (protein phosphatase 2 regulatory subunit Balpha)
- MYO10 (myosin X)
- GCNT1 (glucosaminyl (N-acetyl) transferase 1)
- NCKAP5 (NCK associated protein 5)
- ASTN2 (astrotactin 2)
- FAM81B (family with sequence similarity 81 member B)
- UTRN (utrophin)
- PRKN (parkin RBR E3 ubiquitin protein ligase)
- U2AF1 (U2 small nuclear RNA auxiliary factor 1)
- ZFR2 (zinc finger RNA binding protein 2)
- KALRN (kalirin RhoGEF kinase)
- SNTB1 (syntrophin beta 1)
- ABCC1 (ATP binding cassette subfamily C member 1 (ABCC1 blood group))
- CREB5 (cAMP responsive element binding protein 5)
